Apomorphine hydrochloride
Homo sapiens, DSigDB

Evidence: text mining of abstracts

Genes named with it (14):
- CNR1 (cannabinoid receptor 1): PMID 24949557, 20144666, 20685770, 21447356, 21145945
- SLC7A1 (solute carrier family 7 member 1): PMID 24023579, 20399757, 22331799, 25095380, 21799252, 23353925
- GCH1 (GTP cyclohydrolase 1): PMID 21258896, 20615977, 21255635, 21624440, 24928620, 23396085
- BDNF-AS (BDNF antisense RNA): PMID 23781174, 23396085, 23662416, 19843976, 19843976, 21075106
- GGH (gamma-glutamyl hydrolase): PMID 23630400, 22394588, 22167235, 19834690, 22474103, 21797890
- PRL (prolactin): PMID 23630400, 22394588, 21797890, 22947694, 22490380, 21989253
- PDE5A (phosphodiesterase 5A): PMID 21621083, 21204729, 21045254, 20092451, 21729132
- ACIN1 (apoptotic chromatin condensation inducer 1): PMID 21834615, 21694584, 24150248, 21198550, 22191072, 20042529
- SLC6A3 (solute carrier family 6 member 3): PMID 23396150, 23704939, 19953653, 24431082, 21694584, 22361156
- MAOB (monoamine oxidase B): PMID 20045397, 24165688, 22035029, 22035029, 22035029
- DDR2 (discoidin domain receptor tyrosine kinase 2): PMID 20807327, 21045254, 20092451, 20487237, 22246007, 22762478
- GPX1 (glutathione peroxidase 1): PMID 22277403, 20399757, 25095380, 21799252, 21799252
- HTR4 (5-hydroxytryptamine receptor 4): PMID 21816515, 21446003, 23395600, 20807327, 23000351, 20042529
- TACR2 (tachykinin receptor 2): PMID 20363294, 22453353, 19853839, 23619397, 22474103, 20845092
